Phenotype: Chiari malformation
Species: Homo sapiens
Database: Human Phenotype Ontology gene annotations
Description: Chiari malformation consists of a downward displacement of the cerebellar tonsils and the medulla through the foramen magnum, sometimes causing hydrocephalus as a result of obstruction of CSF outflow.
Identifier: HP:0002308
Synonyms: Arnold-Chiari malformation; Cerebellar tonsillar ectopia
Parent terms: is a Abnormal cerebellum morphology
Child terms with annotated genes: Chiari type I malformation (48); Chiari type II malformation (2)

Genes with this phenotype in their diseases (71):
- GTF2IRD2 (GTF2I repeat domain containing 2): Williams syndrome (ORPHA:904, occasional)
- GTF2I (general transcription factor IIi): Williams syndrome (ORPHA:904, occasional)
- PORCN (porcupine O-acyltransferase): focal dermal hypoplasia (OMIM:305600)
- FOXF1 (forkhead box F1): alveolar capillary dysplasia with misalignment of pulmonary veins (OMIM:265380, 1/14)
- EP300 (EP300 lysine acetyltransferase): Rubinstein-Taybi syndrome due to EP300 haploinsufficiency (ORPHA:353284, occasional)
- MAN2B1 (mannosidase alpha class 2B member 1): Alpha-mannosidosis, infantile form (ORPHA:309282, occasional)
- PTH1R (parathyroid hormone 1 receptor): Eiken syndrome (OMIM:600002, 1/1)
- NOTCH2 (notch receptor 2): Hajdu-Cheney syndrome (ORPHA:955, frequent)
- SKI (SKI proto-oncogene): Shprintzen-Goldberg syndrome (ORPHA:2462, occasional)
- TMEM270 (transmembrane protein 270): Williams syndrome (ORPHA:904, occasional)
- RECQL4 (RecQ like helicase 4): Baller-Gerold syndrome (OMIM:218600, 1/6)
- FANCI (FA complementation group I): Fanconi anemia complementation group I (OMIM:609053, 1/3)
- STX1A (syntaxin 1A): Williams syndrome (ORPHA:904, occasional)
- SMARCA2 (SWI/SNF related BAF chromatin remodeling complex subunit ATPase 2): blepharophimosis-impaired intellectual development syndrome (OMIM:619293, 1/9)
- FKBP6 (FKBP prolyl isomerase family member 6 (inactive)): Williams syndrome (ORPHA:904, occasional)
- EIF4H (eukaryotic translation initiation factor 4H): Williams syndrome (ORPHA:904, occasional)
- TBL2 (transducin beta like 2): Williams syndrome (ORPHA:904, occasional)
- RFWD3 (ring finger and WD repeat domain 3): Fanconi anemia, complementation group W (OMIM:617784, 1/1)
- CNKSR2 (connector enhancer of kinase suppressor of Ras 2): intellectual developmental disorder, X-linked, syndromic, Houge type (OMIM:301008, 1/1)
- CLIP2 (CAP-Gly domain containing linker protein 2): Williams syndrome (ORPHA:904, occasional)
- PPP1R12A (protein phosphatase 1 regulatory subunit 12A): genitourinary and/or brain malformation syndrome (OMIM:618820, 1/12)
- SETD2 (SET domain containing 2, histone lysine methyltransferase): Luscan-Lumish syndrome (OMIM:616831)
- METTL27 (methyltransferase like 27): Williams syndrome (ORPHA:904, occasional)
- VANGL1 (VANGL planar cell polarity protein 1): Caudal regression syndrome (ORPHA:3027, occasional)
- TONSL (tonsoku like, DNA repair protein): SPONASTRIME dysplasia (ORPHA:93357, occasional); spondyloepimetaphyseal dysplasia, sponastrime type (OMIM:271510, very rare)
- FLNA (filamin A): Frontometaphyseal dysplasia (ORPHA:1826, occasional)
- FGFR2 (fibroblast growth factor receptor 2): Beare-Stevenson cutis gyrata syndrome (OMIM:123790, 1/1); Apert syndrome (ORPHA:87, occasional); Pfeiffer syndrome type 3 (ORPHA:93260, very frequent); 3 more
- OTX2 (orthodenticle homeobox 2): syndromic microphthalmia type 5 (OMIM:610125, 1/1)
- BICRA (BRD4 interacting chromatin remodeling complex associated protein): Coffin-Siris syndrome 12 (OMIM:619325, 1/12)
- MBTPS2 (membrane bound transcription factor peptidase, site 2): IFAP syndrome 1, with or without BRESHECK syndrome (OMIM:308205, 1/13)
- DNAJC30 (DnaJ heat shock protein family (Hsp40) member C30): Williams syndrome (ORPHA:904, occasional)
- ELN (elastin): Williams syndrome (ORPHA:904, occasional)
- SON (SON DNA and RNA binding protein): ZTTK syndrome (ORPHA:500150, occasional)
- NCF1 (neutrophil cytosolic factor 1): Williams syndrome (ORPHA:904, occasional)
- RNU4-2 (RNA, U4 small nuclear 2): neurodevelopmental disorder with hypotonia, brain anomalies, distinctive facies, and absent language (OMIM:620851, 1/45)
- TGFBR1 (transforming growth factor beta receptor 1): Loeys-Dietz syndrome 1 (OMIM:609192, 4/34)
- PTCH1 (patched 1): Monosomy 9q22.3 syndrome (ORPHA:77301, frequent)
- RFC2 (replication factor C subunit 2): Williams syndrome (ORPHA:904, occasional)
- FBN1 (fibrillin 1): Shprintzen-Goldberg syndrome (ORPHA:2462, occasional)
- BUD23 (BUD23 rRNA methyltransferase and ribosome maturation factor): Williams syndrome (ORPHA:904, occasional)
- FUZ (fuzzy planar cell polarity protein): Caudal regression syndrome (ORPHA:3027, occasional)
- DACT1 (dishevelled binding antagonist of beta catenin 1): Townes-Brocks syndrome (ORPHA:857, occasional)
- CTSK (cathepsin K): Pycnodysostosis (ORPHA:763, very rare)
- HMGA2 (high mobility group AT-hook 2): 12q14 microdeletion syndrome (ORPHA:94063, occasional)
- LIMK1 (LIM domain kinase 1): Williams syndrome (ORPHA:904, occasional)
- DNMT3A (DNA methyltransferase 3 alpha): Tatton-Brown-Rahman syndrome (ORPHA:404443, occasional)
- ALPK3 (alpha kinase 3): cardiomyopathy, familial hypertrophic 27 (OMIM:618052, 1/1)
- GNAQ (G protein subunit alpha q): Sturge-Weber syndrome (ORPHA:3205, occasional)
- MAP3K7 (mitogen-activated protein kinase kinase kinase 7): Frontometaphyseal dysplasia (ORPHA:1826, occasional)
- LEMD3 (LEM domain containing 3): 12q14 microdeletion syndrome (ORPHA:94063, occasional)
- TBL1XR1 (TBL1X/Y related 1): Pierpont syndrome (OMIM:602342, 1/2); Pierpont syndrome (ORPHA:487825, occasional)
- SIK3 (SIK family kinase 3): spondyloepimetaphyseal dysplasia, Krakow type (OMIM:618162, 2/2)
- CHD4 (chromodomain helicase DNA binding protein 4): Sifrim-Hitz-Weiss syndrome (OMIM:617159, 1/5)
- SALL1 (spalt like transcription factor 1): Townes-Brocks syndrome (ORPHA:857, occasional)
- CREBBP (CREB binding lysine acetyltransferase): Rubinstein-Taybi syndrome due to 16p13.3 microdeletion (ORPHA:353281, occasional); Rubinstein-Taybi syndrome due to CREBBP mutations (ORPHA:353277, occasional)
- MKS1 (MKS transition zone complex subunit 1): Meckel syndrome, type 1 (OMIM:249000)
- GTF2IRD1 (GTF2I repeat domain containing 1): Williams syndrome (ORPHA:904, occasional)
- BAZ1B (bromodomain adjacent to zinc finger domain 1B): Williams syndrome (ORPHA:904, occasional)
- POR (cytochrome p450 oxidoreductase): Antley-Bixler syndrome with genital anomalies and disordered steroidogenesis (OMIM:201750); Congenital adrenal hyperplasia due to cytochrome P450 oxidoreductase deficiency (ORPHA:95699, very rare)
- CWC27 (CWC27 spliceosome associated cyclophilin): metaphyseal chondrodysplasia-retinitis pigmentosa syndrome (OMIM:250410, 1/10)
- RRAS2 (RAS related 2): noonan syndrome 12 (OMIM:618624, 1/9)
- SF3B2 (splicing factor 3b subunit 2): craniofacial microsomia 1 (OMIM:164210)
- FGFR3 (fibroblast growth factor receptor 3): Crouzon syndrome-acanthosis nigricans syndrome (ORPHA:93262, frequent)
- VPS37D (VPS37D subunit of ESCRT-I): Williams syndrome (ORPHA:904, occasional)
- IL11RA (interleukin 11 receptor subunit alpha): craniosynostosis and dental anomalies (OMIM:614188, 1/2)
- TGFBR2 (transforming growth factor beta receptor 2): Loeys-Dietz syndrome 2 (OMIM:610168, 2/9)
- FGFR1 (fibroblast growth factor receptor 1): Pfeiffer syndrome (OMIM:101600)
- POLR3A (RNA polymerase III subunit A): Wiedemann-Rautenstrauch syndrome (OMIM:264090)
- SC5D (sterol-C5-desaturase): Lathosterolosis (ORPHA:46059, frequent)
- PIK3CA (phosphatidylinositol-4,5-bisphosphate 3-kinase catalytic subunit alpha): Megalencephaly-capillary malformation-polymicrogyria syndrome (ORPHA:60040, occasional)
- NOTCH3 (notch receptor 3): Lateral meningocele syndrome (ORPHA:2789, occasional)

Further genes annotated to more specific terms (40):
- CDC45 (cell division cycle 45)
- CSF1R (colony stimulating factor 1 receptor)
- DHCR7 (7-dehydrocholesterol reductase)
- DHDDS (dehydrodolichyl diphosphate synthase subunit)
- DKK1 (dickkopf Wnt signaling pathway inhibitor 1)
- DPF2 (double PHD fingers 2)
- ERF (ETS2 repressor factor)
- H3-3A (H3.3 histone A)
- HES7 (hes family bHLH transcription factor 7)
- HRAS (HRas proto-oncogene, GTPase)
- KCNH5 (potassium voltage-gated channel subfamily H member 5)
- KRAS (KRas proto-oncogene, GTPase)
- LRRC7 (leucine rich repeat containing 7)
- MAF (MAF bZIP transcription factor)
- MLXIPL (MLX interacting protein like)
- NFIA (nuclear factor I A)
- NFKB2 (nuclear factor kappa B subunit 2)
- NONO (non-POU domain containing octamer binding)
- NOVA2 (NOVA alternative splicing regulator 2)
- PAX2 (paired box 2)
- PEX11B (peroxisomal biogenesis factor 11 beta)
- PHEX (phosphate regulating endopeptidase X-linked)
- PIEZO2 (piezo type mechanosensitive ion channel component 2)
- PLAAT3 (phospholipase A and acyltransferase 3)
- POLR3B (RNA polymerase III subunit B)
- PPP1CB (protein phosphatase 1 catalytic subunit beta)
- RAD51 (RAD51 recombinase)
- SETBP1 (SET binding protein 1)
- SH2B1 (SH2B adaptor protein 1)
- SLC13A1 (solute carrier family 13 member 1)
- SLC30A7 (solute carrier family 30 member 7)
- SLC39A14 (solute carrier family 39 member 14)
- SMO (smoothened, frizzled class receptor)
- SPRED1 (sprouty related EVH1 domain containing 1)
- STAG1 (STAG1 cohesin complex component)
- STAT3 (signal transducer and activator of transcription 3)
- TAOK1 (TAO kinase 1)
- TMEM94 (transmembrane protein 94)
- TRPM3 (transient receptor potential cation channel subfamily M member 3)
- ZEB2 (zinc finger E-box binding homeobox 2)
